SW620
Homo sapiens, Enrichr library DepMap WG CRISPR Screens Sanger CellLines 2019

Set type: genes whose CRISPR knockout reduces the fitness of a cancer cell line
Resource: https://depmap.org/

Genes (218):
ADH5 AIRIM AK4 AKTIP ANLN AP3S1 APIP AQP7 ARHGAP11B ARMC10 ATL2 ATP5MF BAK1 BOLA3 BORA BTBD7 C9orf78 CAD CCDC174 CCDC51 CCDC90B CCNB1 CDCA5 CDK6 CENATAC
CEP192 CMC1 COX20 COX7C CRIPTO CSTF1 CTC1 CTNNB1 CTPS1 DDX1 DDX3X DDX51 DEFB103B DEFB114 DEFB128 DEFB129 DHPS DHX33 DHX35 DIS3 DNAAF10 DNAJA1 DNMT1 DPPA3 DPY30
EAPP EBPL EEF1G EIF3H EIF4G1 EIF4G2 EIF4H ELP2 FAM50A FCGR1A FLII FNTB FTSJ3 GABPB1 GAR1 GEMIN2 GFER GJA1 GLE1 GLUL GPATCH1 GTF2H2 GTF2H4 GTF3C5 GYPE
H2BC21 HEPN1 HMGN5 HNRNPM HSCB HSP90B1 HYOU1 IDH3A IFNL2 IGLON5 IMPDH2 ISY1-RAB43 KANSL1 KDM8 KLF5 KRAS KRTAP12-4 KRTAP4-4 KRTAP5-8 LCE5A LIMS4 LLPH LSM12 MBTPS1 MCTS1
METAP1 METAP2 MPPE1 MTHFD1 MYBL2 NANP NDOR1 NDUFAF2 NFYB NOC4L NOP53 NOP9 NT5DC1 NUMA1 NXF1 OGDH ORC5 PA2G4 PAF1 PDCL2 PFN1 PINX1 PNISR POLR1E POLR1G
POT1 PPAN-P2RY11 PPIE PPP1CA PRAC1 PRB1 PRDX3 PSMC5 PTBP1 PTMS PTP4A1 RAB1B RAB6A RAP1B RBM28 RBM48 RFC1 RNF103-CHMP3 RPL26L1 RPN2 RTCB RWDD4 S100G SART1 SASS6
SCGB1C1 SDHD SFSWAP SLC25A38 SLC25A5 SLC4A7 SMS SOCS5 SPATA31A3 SPRR2G ST3GAL1 STIL STN1 STX5 SUCLA2 SURF6 SVBP TAF13 TAF1D TBCE TCF7L2 TDG TELO2 TFDP1 THG1L
TLK2 TMEM230 TMEM258 TMX2 TOE1 TOMM20 TPRKB TRAM1L1 TRIM61 TRPM7 TTC4 TTF1 TTF2 TUBG2 UBE2S UMPS UQCRH UTP23 VCF2 VCX VCX2 VEZF1 VPS26A VTI1B WBP1
WDR46 WDR74 WFDC9 XAGE3 YAP1 YWHAZ ZBTB12 ZMAT2 ZMAT5 ZNF141 ZNF273 ZNF285 ZNF429 ZNF486 ZNF574 ZNF658 ZNF85 ZRSR2
